Organism: Rattus norvegicus
Source: miRDB v6.0
Method: targets predicted by MirTarget, scored from 50 to 100; a score above 80 is most likely real

Predicted targets, score 80 to 90 (13):
Adss2 Bloc1s4 Camk1d Ccdc92 Ces2e Dcx Lnx1 Patz1 Rap2c Rilpl1 Slitrk4 Srgn Ube2n

Predicted targets, score 90 to 100 (4):
Prl7d1, Cpsf6, Trafd1, Rnf13

microRNA: rno-miR-15a-3p
